Relations of Homo sapiens ADAMTS12 in curated interaction databases, through Pathway Commons

ADAMTS12 interacts with A2M (IntAct) [PMID 18485748]; ADAMTS7 (BioGRID) [PMID 33961781]; ANKRD40 (BioGRID) [PMID 33961781]; ARSA (BioGRID) [PMID 33961781]; ARSG (BioGRID) [PMID 33961781]; ART5 (BioGRID) [PMID 33961781]; CALM1 (BioGRID) [PMID 25416956]; CALM2 (BioGRID) [PMID 25416956]; CALM3 (BioGRID) [PMID 25416956]; CLSTN3 (BioGRID) [PMID 33961781]; COIL (IntAct/BioGRID) [PMID 32296183]; COMP (IntAct) [PMID 16611630, 18485748]; DNAJC30 (BioGRID) [PMID 33961781]; FGFR3 (BioGRID) [PMID 33961781]; FGFR4 (BioGRID) [PMID 33961781]; FKBP9 (IntAct/BioGRID) [PMID 26186194, 28514442, 33961781]; GALNT18 (BioGRID) [PMID 33961781]; HYAL2 (BioGRID) [PMID 33961781]; IHO1 (IntAct/BioGRID) [PMID 32296183]; IL17RA (BioGRID) [PMID 33961781]; LRP6 (BioGRID) [PMID 33961781]; MAN2B2 (BioGRID) [PMID 33961781]; MEOX2 (IntAct/BioGRID) [PMID 25416956]; MISP (BioGRID) [PMID 33961781]; MYL6 (IntAct/BioGRID) [PMID 25416956, 31515488].
ADAMTS12 interacts with OLFM2 (BioGRID) [PMID 33961781]; P3H3 (BioGRID) [PMID 33961781]; P4HTM (BioGRID) [PMID 33961781]; PAM (BioGRID) [PMID 33961781]; PPM1A (IntAct/BioGRID) [PMID 26186194, 28514442, 33961781]; RUFY3 (IntAct/BioGRID) [PMID 28514442]; SNRK (IntAct/BioGRID) [PMID 26186194, 28514442, 33961781]; SP3 (BioGRID) [PMID 26186194, 33961781]; SQSTM1 (BioGRID) [PMID 33961781]; TP53BP2 (BioGRID) [PMID 32296183]; TRIM14 (IntAct/BioGRID) [PMID 32296183]; TUBB1 (BioGRID) [PMID 33961781]; UBR1 (IntAct/BioGRID) [PMID 26186194, 28514442, 33961781]; UGGT2 (BioGRID) [PMID 33961781]; USF1 (IntAct/BioGRID) [PMID 26186194, 28514442, 33961781]; USF2 (IntAct/BioGRID) [PMID 26186194, 28514442, 33961781].